# positive regulation of phosphatidylinositol 3-kinase activity (GO:0043552)

Organism: Mus musculus
Source: miEAA, GO Annotations indirect mature

microRNAs (34):
- mmu-miR-17-5p
- mmu-miR-7b-5p
- mmu-miR-29a-3p
- mmu-miR-425-5p
- mmu-miR-34b-5p
- mmu-miR-29b-1-5p
- mmu-miR-9-5p
- mmu-miR-15a-5p
- mmu-miR-181b-5p
- mmu-miR-301b-3p
- mmu-miR-145a-5p
- mmu-miR-139-5p
- mmu-miR-149-5p
- mmu-miR-758-3p
- mmu-let-7b-5p
- mmu-miR-130b-3p
- mmu-miR-362-5p
- mmu-miR-124-3p
- mmu-miR-1a-3p
- mmu-miR-126a-3p
- mmu-miR-29b-2-5p
- mmu-miR-150-5p
- mmu-miR-200a-3p
- mmu-miR-31-5p
- mmu-miR-200b-3p
- mmu-miR-16-5p
- mmu-miR-133a-3p
- mmu-miR-429-3p
- mmu-miR-340-5p
- mmu-miR-200c-3p
- mmu-miR-219a-5p
- mmu-miR-330-5p
- mmu-miR-223-3p
- mmu-miR-181a-5p
